Organism: Homo sapiens
Source: DisGeNET, all sources
Class: Disease or Syndrome

Score 0.1 to 0.3 (6):
- CYP1A2 (cytochrome P450 family 1 subfamily A member 2)
- CYP2D6 (cytochrome P450 family 2 subfamily D member 6 (gene/pseudogene))
- DRD2 (dopamine receptor D2)
- DRD3 (dopamine receptor D3)
- SLC18A2 (solute carrier family 18 member A2)
- SOD2 (superoxide dismutase 2)

Score below 0.1, mostly text-mined (88):
HTR2A, COMT, BDNF, NQO1, DRD4, HSPG2, DBH, HTR2C, PRL, PPIG, ADORA2A, AKT1, APOE, DRD1, GLI2, GPX1, GRIN2B, GSTM1, CYP4F3, NOS1, PDE4B, SLC6A3, SLC6A4, FUZ, LOC107987479,
ADORA3, ARRB2, BID, CHRM1, CHRM2, CNR1, CRYZ, CYP2B6, CYP3A4, CYP3A5, CYP17A1, ACE, DECR1, DPP6, TOR1A, ERBB4, ESR1, ESRRB, F2R, GABRB2, GABRG3, GCH1, GDNF, GFRA2, GNB3,
GRK6, GSK3B, GSTP1, GSTT1, NRG1, NR4A1, HTR1F, HTR3A, HTR6, LRP2, MAOA, MAOB, MTNR1A, MTNR1B, NOS3, PAH, ABCB1, PIP4K2A, PITX2, PPARG, PRKCD, SLC6A11, TAF1, TERC, TNF,
RGS9, TAAR5, DLGAP2, NRXN1, TBC1D9, MCF2L, DISC1, HPGDS, HAMP, PIP4K2C, SLCO6A1, PGP, GSTK1

Disease: Tardive Dyskinesia
UMLS: C0686347
